fibroblast growth factor receptor apoptotic signaling pathway (GO:1902178)
Homo sapiens, miEAA, GO Annotations indirect mature

microRNAs (10):
- hsa-miR-152-3p
- hsa-miR-99a-5p
- hsa-miR-4764-5p
- hsa-miR-100-5p
- hsa-miR-26b-5p
- hsa-miR-6796-3p
- hsa-miR-8485
- hsa-miR-8064
- hsa-miR-425-5p
- hsa-miR-24-3p
